Organism: Caenorhabditis elegans
Source: Gene Ontology annotations
Aspect: biological process
Evidence codes: IMP mutant phenotype

Genes annotated directly (9):
- rig-6 (Contactin rig-6): involved in, IMP (occurs in excretory canal) PMID:23123963
- exc-9 (Cysteine-rich protein 1): involved in, IMP PMID:10491271
- exc-7 (RRM domain-containing protein): involved in, IMP PMID:10491271
- let-653 (Protein let-653): involved in, IMP PMID:10491271
- let-4 (Leucine-rich repeat-containing protein let-4): involved in, IMP PMID:10491271
- exc-4 (Chloride intracellular channel exc-4): involved in, IMP PMID:10491271
- exc-1 (IRG-type G domain-containing protein): involved in, IMP PMID:10491271
- exc-6 (Excretory canal abnormal protein 6): involved in, IMP PMID:10491271
- sma-1 (Spectrin beta chain): involved in, IMP PMID:10491271

GO term: regulation of tube size
Ensuring that a tube is of the correct length and diameter. Tube size must be maintained not only during tube formation, but also throughout development and in some physiological processes.
Identifier: GO:0035150
Parent terms: is a regulation of anatomical structure size
